Organism: Homo sapiens
Source: Harmonizome dataset GO Biological Process Annotations 2025
Set type: biological process
Association: gene-biological process associations from curated gene annotations
Measurement: association by literature curation

Genes (7):
BCO1 RLBP1 RIMBP2 ALDH1A2 RPE65 LRAT RBP1

Gene set: vitamin A metabolic process
The chemical reactions and pathways involving any of the vitamin A compounds, retinol, retinal (retinaldehyde) and retinoic acid, all of which are derivatives of beta-carotene. (Gene Ontology, GO_0006776)
Link: http://amigo.geneontology.org/amigo/term/GO:0006776
